Set: MP_ABNORMAL_AXONAL_TRANSPORT
Species: Mus musculus
Database: MSigDB 2026.2.Mm, Mammalian Phenotype Ontology
Description: any functional anomaly of the directed movement of organelles or vesicles along microtubules in nerve cell axons
Exact source: MP:0004768

Members (25):
- Vps54 (VPS54 GARP complex subunit)
- Mfn2 (mitofusin 2)
- Plp1 (proteolipid protein (myelin) 1)
- Als2 (alsin Rho guanine nucleotide exchange factor)
- Dync1h1 (dynein cytoplasmic 1 heavy chain 1)
- Nefm (neurofilament, medium polypeptide)
- Spast (spastin)
- Aatk (apoptosis-associated tyrosine kinase)
- Gt(ROSA)26Sor (gene trap ROSA 26, Philippe Soriano)
- Mapt (microtubule-associated protein tau)
- Optn (optineurin)
- Kif17 (kinesin family member 17)
- Dst (dystonin)
- Mbp (myelin basic protein)
- Dock3 (dedicator of cyto-kinesis 3)
- Rhot1 (ras homolog family member T1)
- Lama2 (laminin, alpha 2)
- Spg7 (SPG7, paraplegin matrix AAA peptidase subunit)
- Borcs7 (BLOC-1 related complex subunit 7)
- Efhd2 (EF hand domain containing 2)
- Gdap1 (ganglioside-induced differentiation-associated-protein 1)
- Kif1b (kinesin family member 1B)
- Dpysl3 (dihydropyrimidinase-like 3)
- Gan (giant axonal neuropathy)
- Klc1 (kinesin light chain 1)
